Organism: Macaca mulatta
Source: Gene Ontology annotations
Aspect: biological process
Evidence codes: IEA electronic annotation

Genes annotated directly (2):
- ARF1 (ADP ribosylation factor 1): involved in, IEA
- TMED10 (transmembrane p24 trafficking protein 10): involved in, IEA

Further genes annotated to more specific terms (4):
ARFGAP3, GBF1, ARFGAP2, TMED9

GO term: COPI-coated vesicle budding
The evagination of a Golgi membrane, resulting in formation of a COPI-coated vesicle.
Identifier: GO:0035964
Synonyms: COPI vesicle budding
Parent terms: is a vesicle budding from membrane; part of Golgi vesicle transport
Child terms with annotated genes: COPI coating of Golgi vesicle (4)
